# dicarboxylic acid metabolic process

Organism: Xenopus laevis
Source: Gene Ontology annotations
Aspect: biological process
Evidence codes: IEA electronic annotation

The chemical reactions and pathways involving dicarboxylic acids, any organic acid containing two carboxyl (COOH) groups or anions (COO-).

Genes annotated directly (2):
- pck1.L (phosphoenolpyruvate carboxykinase 1 L homeolog): acts upstream of or within, IEA
- pck1.S (phosphoenolpyruvate carboxykinase 1 S homeolog): acts upstream of or within, IEA

Further genes annotated to more specific terms (18):
- kgd4.S (alpha-ketoglutarate dehydrogenase subunit 4 S homeolog)
- got1.S (glutamic-oxaloacetic transaminase 1 homeolog)
- fahd2a.L (fumarylacetoacetate hydrolase domain containing 2A L homeolog)
- kynu.L (kynureninase L homeolog)
- haao.L (3-hydroxyanthranilate 3,4-dioxygenase L homeolog)
- mthfd1.L (methylenetetrahydrofolate dehydrogenase (NADP+ dependent) 1, methenyltetrahydrofolate cyclohydrolase, formyltetrahydrofolate synthetase L homeolog)
- d2hgdh.S (D-2-hydroxyglutarate dehydrogenase S homeolog)
- mdh2.S (malate dehydrogenase 2 S homeolog)
- mdh1b.L (malate dehydrogenase 1B L homeolog)
- acsf3.S (acyl-CoA synthetase family member 3 S homeolog)
- mdh2.L (malate dehydrogenase 2 L homeolog)
- mdh1.S (malate dehydrogenase 1 S homeolog)
- aldh1l1.L (aldehyde dehydrogenase 1 family member L1 L homeolog)
- gpt.L (glutamic-pyruvate transaminase (alanine aminotransferase) L homeolog)
- aldh1l2.S (aldehyde dehydrogenase 1 family member L2 S homeolog)
- ogdh.S (oxoglutarate dehydrogenase S homeolog)
- ogdhl.L (oxoglutarate dehydrogenase like L homeolog)
- aldh1l2.L (aldehyde dehydrogenase 1 family member L2 L homeolog)

Identifier: GO:0043648
Synonyms: dicarboxylate metabolic process; dicarboxylate metabolism; dicarboxylic acid metabolism
Parent terms: is a carboxylic acid metabolic process
Child terms with annotated genes: 2-oxoglutarate metabolic process (4); oxaloacetate metabolic process (1); malate metabolic process (5); aspartate metabolic process (1); 10-formyltetrahydrofolate metabolic process (4); dicarboxylic acid catabolic process (4); dicarboxylic acid biosynthetic process (3); folic acid metabolic process (1); quinolinate metabolic process (2)
